# Pax3

Organism: Rattus norvegicus
Source: miEAA, miRTarBase mature

microRNAs (2):
rno-miR-206-3p, rno-miR-1-3p
